Transcription factor: PPARA (peroxisome proliferator activated receptor alpha)
Species: Homo sapiens
Database: TransmiR v3, ChIP-seq

Level 1: binding at a predicted promoter (108):
- hsa-mir-103a-1
- hsa-mir-1200
- hsa-mir-12135
- hsa-mir-12136
- hsa-mir-1268b
- hsa-mir-128-1
- hsa-mir-1284
- hsa-mir-1289-1
- hsa-mir-1290
- hsa-mir-1292
- hsa-mir-1296
- hsa-mir-1302-5
- hsa-mir-1302-9
- hsa-mir-1307
- hsa-mir-153-2
- hsa-mir-1825
- hsa-mir-1914
- hsa-mir-192
- hsa-mir-193b
- hsa-mir-194-2
- hsa-mir-216a
- hsa-mir-216b
- hsa-mir-217
- hsa-mir-30b
- hsa-mir-30d
- hsa-mir-3165
- hsa-mir-3177
- hsa-mir-3179-1
- hsa-mir-3179-2
- hsa-mir-3179-3
- hsa-mir-3179-4
- hsa-mir-3180-4
- hsa-mir-330
- hsa-mir-335
- hsa-mir-3651
- hsa-mir-365a
- hsa-mir-3680-1
- hsa-mir-3681
- hsa-mir-3942
- hsa-mir-4315-2
- hsa-mir-4321
- hsa-mir-4429
- hsa-mir-4477a
- hsa-mir-4477b
- hsa-mir-4480
- hsa-mir-4517
- hsa-mir-4520-2
- hsa-mir-4642
- hsa-mir-4653
- hsa-mir-4678
- hsa-mir-4692
- hsa-mir-4695
- hsa-mir-4696
- hsa-mir-4701
- hsa-mir-4714
- hsa-mir-4726
- hsa-mir-4729
- hsa-mir-4756
- hsa-mir-4766
- hsa-mir-4786
- hsa-mir-4796
- hsa-mir-517a
- hsa-mir-518c
- hsa-mir-524
- hsa-mir-548h-2
- hsa-mir-550a-3
- hsa-mir-558
- hsa-mir-568
- hsa-mir-5689
- hsa-mir-5696
- hsa-mir-5702
- hsa-mir-5707
- hsa-mir-586
- hsa-mir-595
- hsa-mir-607
- hsa-mir-6073
- hsa-mir-612
- hsa-mir-615
- hsa-mir-621
- hsa-mir-626
- hsa-mir-628
- hsa-mir-647
- hsa-mir-6511a-4
- hsa-mir-6513
- hsa-mir-6724-2
- hsa-mir-6724-4
- hsa-mir-6762
- hsa-mir-6771
- hsa-mir-6772
- hsa-mir-6784
- hsa-mir-6792
- hsa-mir-6794
- hsa-mir-6801
- hsa-mir-6812
- hsa-mir-6840
- hsa-mir-6842
- hsa-mir-6843
- hsa-mir-6859-1
- hsa-mir-6870
- hsa-mir-6872
- hsa-mir-6883
- hsa-mir-6892
- hsa-mir-744
- hsa-mir-941-1
- hsa-mir-941-2
- hsa-mir-941-3
- hsa-mir-941-4
- hsa-mir-941-5

Level 2: binding at a promoter supported by high-throughput data (13):
hsa-mir-101-1, hsa-mir-21, hsa-mir-3671, hsa-mir-378j, hsa-mir-4435-1, hsa-mir-4435-2, hsa-mir-5010, hsa-mir-5187, hsa-mir-548at, hsa-mir-5588, hsa-mir-6730, hsa-mir-6832, hsa-mir-8063
